Organism: Mus musculus
Source: PathWhiz, Enrichment Map gene sets
Note: members projected from human orthologs

Genes (8):
- Gnaq (guanine nucleotide binding protein, alpha q polypeptide)
- Hrh1 (histamine receptor H1)
- Itpr1 (inositol 1,4,5-trisphosphate receptor 1)
- Gng2 (guanine nucleotide binding protein (G protein), gamma 2)
- Gnb1 (guanine nucleotide binding protein (G protein), beta 1)
- Prkcb (protein kinase C, beta)
- Nfkb1 (nuclear factor of kappa light polypeptide gene enhancer in B cells 1, p105)
- Plcb1 (phospholipase C, beta 1)

Pathway: Dexbrompheniramine H1-Antihistamine Action
Identifier: PW058503
